Set: hand1
Organism: Homo sapiens
Source: Harmonizome dataset GeneRIF Biological Term Annotations
Set type: biological term
Association: gene-biological term associations from literature-supported statements describing functions of genes
Measurement: association by literature curation
heart and neural crest derivatives expressed 1. The protein encoded by this gene belongs to the basic helix-loop-helix family of transcription factors. This gene product is one of two closely related family members, the HAND proteins, which are asymmetrically expressed in the developing ventricular chambers and play an essential role in cardiac morphogenesis. Working in a complementary fashion, they function in the formation of the right ventricle and aortic arch arteries, implicating them as mediators of congenital heart disease. In addition, it has been suggested that this transcription factor may be required for early trophoblast differentiation. [provided by RefSeq, Jul 2008] (NCBI Entrez Gene Database, 9421)

Genes (7):
- FBXO25 (F-box protein 25)
- GATA4 (GATA binding protein 4)
- HAND1 (heart and neural crest derivatives expressed 1)
- HMGA1 (high mobility group AT-hook 1)
- NKX2-5 (NK2 homeobox 5)
- PPP2R5D (protein phosphatase 2 regulatory subunit B'delta)
- TCF3 (transcription factor 3)
